# gmps

Organism: Homo sapiens
Source: Harmonizome dataset GeneRIF Biological Term Annotations
Set type: biological term
Association: gene-biological term associations from literature-supported statements describing functions of genes
Measurement: association by literature curation

guanine monphosphate synthase. In the de novo synthesis of purine nucleotides, IMP is the branch point metabolite at which point the pathway diverges to the synthesis of either guanine or adenine nucleotides. In the guanine nucleotide pathway, there are 2 enzymes involved in converting IMP to GMP, namely IMP dehydrogenase (IMPD1), which catalyzes the oxidation of IMP to XMP, and GMP synthetase, which catalyzes the amination of XMP to GMP. [provided by RefSeq, Jul 2008] (NCBI Entrez Gene Database, 8833)

Genes (2):
TRIM21, GMPS
